Organism: Homo sapiens
Source: Probes & Drugs

Targets (4):
- CNR1 (cannabinoid receptor 1): covalent; biochemical pActivity 6.47
- CNR2 (cannabinoid receptor 2): covalent; biochemical pActivity 7.0; cellular pActivity 7.0
- FAAH (fatty acid amide hydrolase): covalent; biochemical pActivity 7.06
- MGLL (monoglyceride lipase): covalent; biochemical pActivity 6.12

Compound: PD139501
